Organism: Homo sapiens
Source: Gene Ontology annotations
Aspect: biological process
Evidence codes: IDA direct assay

Genes annotated directly (1):
- HHEX (hematopoietically expressed homeobox): involved in, IDA PMID:12554669

Further genes annotated to more specific terms (220):
AGER AHR AIF1 ANXA1 ARG1 ARG2 ATM BCL2 BMI1 BMP4 BST2 BTK BTLA BTN2A2 CCDC88B CCL19 CCL5 CCL8 CCR2 CD1D CD209 CD22 CD24 CD274 CD276
CD28 CD300A CD320 CD38 CD3E CD4 CD40LG CD46 CD55 CD6 CD70 CD74 CD81 CDKN2A CEBPB CHRNB2 CLC CLCF1 CLECL1 CR1 CRP CRTAM CSF1 CSF1R CSF2
CSF2RA CSF2RB CTLA4 DLG5 EBI3 ENPP3 EPHB2 EPO FADD FCGR2B FCGR3A FCRL3 FGF10 FLT3LG FOXJ1 FOXP3 GAL GLMN GNRH1 GPNMB GPR183 GREM1 GSTP1 HAVCR2 HHLA2
HLA-A HLA-DMB HLA-DPA1 HLA-DPB1 HLA-DRB1 HLA-E HLA-G HMGB1 ICOSLG IGF1 IGF2 IGFBP2 IHH IKZF3 IL10 IL12A IL12B IL12RB1 IL12RB2 IL13 IL15 IL18 IL1A IL1B IL2
IL21 IL23A IL23R IL27 IL27RA IL2RA IL2RB IL2RG IL33 IL34 IL4 IL4I1 IL5 IL5RA IL6 IL6ST IL7 IRF1 IRS2 JAK2 LAPTM5 LEP LGALS3 LGALS9 LGALS9B
LGALS9C LILRB1 LILRB2 LILRB4 LST1 LYN MAPK1 MAPK3 MAPK8IP1 MEF2C MIF MIR181B1 MIR181C MIR185 MIR21 MIR30B MNDA MPL MZB1 NCK1 NCK2 NCKAP1L NFATC2 NMB NMBR
NR5A2 OCSTAMP PDCD1LG2 PHF7 PLA2G2A PLA2G2D PLA2G2F PLA2G5 PNP PPP3CA PRKAR1A PRLR PRNP PTK2 PTPN11 PTPN22 PTPRC PYCARD RAC2 RASAL3 RC3H1 RIPK3 RIPOR2 SASH3 SCRIB
SDC4 SH3RF1 SHH SLAMF1 SLC4A2 SLC7A1 SOX11 SPN TAC1 TACR1 TARM1 TCF3 TFRC TGFBR2 TIRAP TLR9 TMEM131L TMIGD2 TNFAIP3 TNFRSF13B TNFRSF13C TNFRSF14 TNFRSF1B TNFRSF21 TNFRSF4
TNFSF13 TNFSF13B TNFSF18 TNFSF4 TNFSF8 TNFSF9 TRAF6 TWSG1 TYK2 TYROBP VAV3 VCAM1 VSIG4 VSIR VTCN1 XCL1 ZBTB7B ZNF335 ZP3 ZP4

GO term: regulation of leukocyte proliferation
Any process that modulates the frequency, rate or extent of leukocyte proliferation.
Identifier: GO:0070663
Parent terms: is a regulation of cell population proliferation
Regulates: regulates leukocyte proliferation
Child terms with annotated genes: regulation of mononuclear cell proliferation (196); negative regulation of leukocyte proliferation (76); positive regulation of leukocyte proliferation (135); regulation of mast cell proliferation (2); regulation of osteoclast proliferation (6); regulation of macrophage proliferation (7)
